# trxC Del iModulon

Organism: Escherichia coli K-12 MG1655
Source: iModulonDB, dataset precise1k
Method: independent component analysis of an RNA expression compendium
Expression variance explained: 0.11%

Member genes:
- yfiF (b2581): putative methyltransferase [Translation, ribosomal structure and biogenesis]
- trxC (b2582): reduced thioredoxin 2 [Post-translational modification, protein turnover,and chaperones]
- yfiP (b2583): conserved protein YfiP [Function unknown]

Function: Unknown
Category: Uncharacterized
